Organism: Danio rerio
Source: ZFIN single-gene phenotypes, by affected structure or process
Aspect: biological process

Genes whose perturbation gives this phenotype (1):
- gata1a (GATA binding protein 1a): (increased occurrence) gata1a<hg2/+>; gata1a<m651/+> ZDB-PUB-091023-68; (increased occurrence) gata1a<m651/m651> ZDB-PUB-091023-68

Phenotype: monocyte differentiation
The process in which a relatively unspecialized myeloid precursor cell acquires the specialized features of a monocyte.
Identifier: GO:0030224
Synonyms: monocyte cell differentiation
Parent terms: is a myeloid leukocyte differentiation; is a mononuclear cell differentiation
